Organism: Homo sapiens
Source: Enrichr library Rare Diseases GeneRIF ARCHS4 Predictions
Set type: genes associated with a disease
Resource: https://www.ncbi.nlm.nih.gov/gene/about-generif

Genes (200):
GAA, SEPTIN9, EHD2, ANPEP, CLCN7, EFEMP2, SRC, TNS3, TNIP1, TMEM63B, SQSTM1, ISY1-RAB43, ITGB5, MGLL, C1R, LAMP1, TPD52L2, EHBP1L1, ZSWIM8, ATP13A3, NINJ1, ENG, CAPZB, PFKFB3, HMOX1,
PALM2AKAP2, DAB2, GAK, CYB5R3, LAMC1, MMP14, NAGLU, SLC39A7, PLXNB2, P4HB, ANO6, C1QC, PDCD1LG2, PLAUR, MGAT1, IL13RA1, LRP1, UBE2Z, TRIM25, ACTN1, STAT6, RELB, EHD1, PXDC1, H6PD,
CTSD, PLEKHO2, TPM4, TMBIM1, FURIN, RAPGEF1, CD81, GRN, MYO1E, ELF4, SELENOP, WDR1, TPP1, RAB35, LAMB2, TGFBR2, KHNYN, CTSZ, EHD4, BCL3, TPCN1, PNPLA6, C2, CHMP4B, CEBPB,
SLC38A10, TMEM127, SLC12A4, RXRA, SNX9, RNH1, C1S, CAPNS1, NUCB1, TLN1, GNS, PLEKHM2, NECTIN2, HEXB, PI4K2A, NID1, ACP2, SORBS3, RRAS, APH1A, LMNA, MINK1, GRINA, SQOR, LRP10,
SNX33, FAM20C, PLXND1, SLC15A3, SIRPA, NEK6, ABCD1, CTSL, APLP2, FLII, DRAM1, SPHK1, MAN2B1, OGFR, FNDC3B, TGOLN2, SDF4, TCIRG1, MYH9, NFKB2, TBC1D2B, TOM1, IFNGR2, ZYX, LTBP2,
SLC16A3, OAF, ECE1, RCN3, ICAM1, ANXA11, SBNO2, TIMP2, ZDHHC5, PPARD, TICAM1, NDST1, TAOK2, CD151, LGALS1, PLOD1, CYP27A1, PSAP, GNAI2, MYOF, CTSA, CLPTM1, TSPAN4, TMEM214, CYFIP1,
ARHGEF2, RRBP1, RAB5C, LASP1, CTSB, HDLBP, SURF4, RAB7B, LHFPL2, PPP1R18, MAPKAPK2, METRNL, INF2, SEC61A1, MGAT4B, MOGS, ARHGEF11, MSC, SZRD1, CD68, RHOC, SPSB1, FCGRT, CHPF2, STOM,
UNC93B1, TRIP10, GSN, EMILIN2, ZC3H12A, CTDSP1, ARHGAP31, FOSL2, MXRA8, NIBAN2, TFE3, MVP, ITGB1, ACTN4, CREG1, ABCC1, IGF2R, WDR81, IER3, EPAS1, TBC1D2, TNFRSF1A, MYO9B, MYO1C, TRAM2

Gene set: Kienbock's disease
